Organism: Rattus norvegicus
Source: Reactome, Enrichment Map gene sets
Note: members projected from human orthologs

Genes (8):
Il12b, Il12rb1, Il23a, Il23r, Jak2, P4hb, Stat3, Tyk2

Pathway: Interleukin-23 signaling
Identifier: 10185625
